Organism: Homo sapiens
Source: Harmonizome dataset COMPARTMENTS Curated Protein Localization Evidence Scores
Set type: cellular component
Association: protein-cellular component associations by integrating evidence from manual literature curation
Measurement: association by literature curation

Genes (9):
ERGIC2, NAT8, TMED2, TMED1, LAMP5, BCAP31, WHAMM, SURF4, LMAN1

Set: endoplasmic reticulum-golgi intermediate compartment membrane
The lipid bilayer surrounding any of the compartments of the endoplasmic reticulum (ER)-Golgi intermediate compartment system. (Gene Ontology, GO_0033116)
